Gene list: GOBP_HYPOTHALAMUS_CELL_DIFFERENTIATION
Species: Homo sapiens
Database: MSigDB 2026.2.Hs, GO biological process
Description: hypothalamus cell differentiation
Exact source: GO:0021979

Members (8):
PRDM13, NRP1, PLXNA1, NRP2, PLXNA3, NDNF, HAP1, SEMA3E
